Organism: Homo sapiens
Source: Enrichr library BioPlex 2017
Set type: proteins that physically interact with the named protein or belong to its complex
Resource: http://bioplex.hms.harvard.edu/

Genes (29):
SRPRB, ZW10, SNAP47, VAMP8, CHRM3, CLEC12A, RINT1, STX8, STX5, STX12, STX6, STX7, FUT8, SCFD1, SCFD2, NBAS, SEC22B, USE1, BET1, CCDC107, RTL6, BNIP1, VTI1B, SNAP29, IFT57,
ZWINT, TEX28, BET1L, VAMP4

Set: STX18
